Gene set: protein complex (part 1 of 2)
Species: Homo sapiens
Database: Harmonizome dataset GO Cellular Component Annotations 2015
Description: Any macromolecular complex composed (only) of two or more polypeptide subunits along with any covalently attached molecules (such as lipid anchors or oligosaccharide) or non-protein prosthetic groups (such as nucleotides or metal ions). Prosthetic group in this context refers to a tightly bound cofactor. The component polypeptide subunits may be identical. (Gene Ontology, GO_0043234)
Link: http://amigo.geneontology.org/amigo/term/GO:0043234
Set type: cellular component

Genes (3886):
COPB1, EMC2, MAP1A, CCT3, CBX8, GABRG2, COL23A1, COL9A3, SNTG1, UPP2, BEST4, ARPC5L, INSIG2, PHF19, TIMM23, CDK13, REST, CD3E, TGFBR1, COG5, MMGT1, BCAS3, MSH3, CEP83, ZWINT,
NECTIN1, MED13, SCN2B, KRTAP5-2, BECN1, SMDT1, TUBA1C, HJURP, METTL1, KRTAP12-4, CDC5L, PLXDC1, TMEM17, PPP4R3B, EIF4EBP3, PTGS2, RAC3, TOLLIP, MPHOSPH8, TUBD1, ORC6, CHMP6, GPR37, BRCA1, COL27A1,
BLOC1S4, MED28, SWI5, POLR1A, C1QB, PSMC1, IL12B, SYNE2, FBXO7, TIMM10, ELP2, KIF13B, PSMD9, CREM, DCAF7, KLHL9, HSPD1, CXXC1, PSMA2, NFATC2, ACTR3B, PLXNA1, TCF7L2, TAF4B, KCNV2,
STX10, DPM1, CNST, PNN, NAA30, IFT38, DMTN, MTUS2, DMAC2L, CAV2, TPR, STK38, NR4A3, MSH4, CNIH2, BOD1, SLC11A2, MYO10, ANAPC5, PRPF31, ACTN3, ATP6V0E2, SAMM50, HAUS3, HDAC7,
TPX2, ETV3, NAPB, ERCC1, ABI2, CCBE1, ARHGAP4, HOXA11, GPR119, DNAL4, CNIH3, HNRNPU, OGT, PPP4R4, ACTR10, NUP62CL, WDR1, ARL8A, COPG1, KRTAP6-2, AKIRIN2, H1-0, PHKG1, POLR2F, SGCG,
MED10, MVP, EMC6, IL12RB1, NCF4, ATP6V1A, MYO7A, NDEL1, NDUFA13, C9, C1QTNF9, NUP62, PFDN2, MYO3B, TRDN, TRMT61B, CNGB1, KIF17, NOL6, ATP1B2, EEF1B2, FXYD2, POLR3G, HNF1A, AURKB,
RPA2, SUPT20HL2, HIF1A, ABCC8, KRTAP13-3, PPM1A, ITLN1, NEFH, MYO5C, TUSC3, UBQLN4, EIF3E, COL7A1, COL6A1, GTF3C3, WWP2, EIF2B3, INSM1, BAP1, LRRC26, PARP4, DENND4C, STIM1, ADRA2A, TCF7,
SUPT5H, MYO1A, PSMA6, BUB1, CDK6, TRMT112, VEZT, IDE, C1QTNF1, WHAMM, INVS, BUB3, SPAG6, KRTAP4-9, FOXF2, SFTPD, SLX4, GNA13, C8B, DYNC2LI1, DCTN1, ITPR3, RB1CC1, SEC24B, RERE,
EDA, CNOT11, EZR, GOLGA7, ITGA6, OLFM2, PIK3C2G, CR2, SKI, TBX15, GATB, MYH10, NAA15, CPSF6, PLXNA3, COL19A1, KRTAP7-1, CACNA1B, SUCLG2, ERCC6L, DST, A1CF, GEMIN2, FANCB, ALYREF,
SUN3, KRTAP22-2, DNAH6, AP4B1, KCNS3, FNTA, ARNT, NDUFA1, KRTAP19-5, HMGXB4, CHRNB3, KCNG3, SRSF1, PRKDC, FEZ1, KRTAP21-2, CDK1, PSMB6, GABRB2, YWHAZ, INO80B, CDH2, TBCE, PBX3, MYO1F,
ING5, CSNK2A1, RNASEH2C, MTNR1A, CNOT7, CPSF2, PSMB11, FBXO25, ENC1, DDX3X, TUT1, H2BC9, USP47, SEC23B, WDFY3, CHD4, CRLF1, CGNL1, RPL23A, KCNAB2, DGKI, SET, BBS2, MAGOHB, PSRC1,
RARG, TOP2A, KCNJ2, KRT74, PTH1R, VWC2, TCEA2, PLCB3, TP53RK, JADE3, HLA-DPA1, HLA-DOB, ITGA7, BRMS1, TUBG1, TSC2, UCHL5, SSR3, GNA11, VCP, TLE1, SAA1, PRMT5, GJC3, BEST2,
TEKT4, NR1H3, COL4A6, PTPRN2, ICE1, KRTAP4-1, IL10RB, COL1A2, INTS1, ELP6, MED24, MACF1, RMDN3, POLR3B, UBXN1, USP22, NAIP, PSMD14, KIFC2, DZIP1, STAG3, BCL2, HDAC4, HPS3, ITGAV,
SMARCA5, UXT, RPA1, PRKAG3, TAF7L, GPD2, HID1, AURKC, TCF7L1, TBCB, ZPBP2, VCAM1, AFF4, KRTAP4-11, CIAO2B, COX10, CACNA1C, MED13L, RRP8, GLMN, TAF11, STRN, DLAT, SCN7A, ACTA2,
HLA-E, H2AC7, SPTBN1, MT-ND5, SEC24C, UBA2, IFT52, CEP290, HBZ, RAMAC, NDUFB3, GNG12, TUBGCP6, LIN7C, BRK1, BIN3, CNOT3, UQCR10, NAPG, DAG1, CACNA2D2, CDCA5, CCT7, IVNS1ABP, KRTAP3-3,
TAB1, HLA-DRB5, PPP1CB, CSF1R, CACNA1S, PPP2CA, BUD13, OLFM1, MVB12A, RCC2, DNAH7, H2BC13, ERCC3, TIMM17A, IMPG2, INHA, KANSL3, DENND5A, SNTG2, KCNIP4, COG3, ANO1, SNAP47, BET1L, CNTNAP1,
BEST3, PIGT, INTS8, CYLD, RICTOR, BSND, CHMP2B, EML4, TLR2, SCN1A, ATP5F1D, PRDM16, XRCC2, GCLM, POLR3F, CAND1, PSME1, ACIN1, PHF2, ANAPC16, RGS7, DPP6, NR3C2, GJB3, TOMM40L,
MAT2A, CHRNA10, BCS1L, KRTAP5-3, WASHC4, KRTAP9-2, PFDN5, KRTAP24-1, STRA6, AIM2, RAB5A, THOC2, YEATS4, HNRNPAB, SEC23A, POLA1, KRTAP1-4, KATNA1, C1QTNF3, VPS26A, SPCS2, MYO1G, GRIA3, NDRG1, GNAZ,
GOSR1, ACTR1B, RAB3GAP1, KRT17, UIMC1, PKP1, STXBP1, GNAI1, TAF4, POLR2C, NXT1, LAMA1, GPR61, CD79B, KRTAP3-1, H1-6, FHIP1B, SYNJ1, CEP250, AHR, FIS1, CHRND, GJA5, RIPK1, DNAH12,
LRPPRC, KRTAP5-4, POLG, PPM1F, GJA4, ARHGEF7, TIMM13, ANAPC2, RAPGEF2, HEY2, SNAP25, FMR1, PSMC5, GTF2A1L, STXBP2, CBX7, CCNE1, NDUFS4, DCTN4, CARMIL2, CTR9, MAP1LC3B, KIF15, LMNTD1, NDUFV1,
NUP107, MBIP, RBPJL, TSG101, LRP4, RBM8A, KCNJ16, NXF1, MYH3, BARD1, MYOM1, KRT23, MAGI2, CAPZA1, COG2, NOX3, TTYH2, WDR82, SETD1A, ARCN1, MYL4, GRID1, PCM1, LIN9, DYNC1LI1,
SEC22C, EXOSC7, BEST1, TP63, GNAS, APC2, TBL1XR1, RRP7A, SUV39H1, SEC22A, KRT8, CSNK1A1, GPR63, UBAP2L, RPS3, SGCE, SSBP3, NHEJ1, CENPE, RNF144B, PPP3R1, SEC13, LMO7, DDB2, EEF1A2,
MYH7, MED20, RANBP9, LIN37, PEX11A, CHML, SH2B2, CPSF4, DYRK2, NDUFB4, DYNLT3, MID1, NDUFAB1, MED14, RUVBL1, KCNA5, MYO5B, GUCY1B1, HPS6, SSX2IP, PIK3C3, PITX2, SHISA9, NETO1, LHX1,
C1QC, CLP1, SMARCD3, MYL7, MS4A2, C8G, SNCA, PLK1, LPXN, GRID2, PORCN, KIF3B, NSMCE1, DAB2, MED7, MYL11, GEMIN4, GGA1, MYH9, NUP93, PXMP2, SUPT4H1, ITGB7, SNPH, PSMD11,
STRAP, TRPC4AP, CATSPER4, TOMM5, ATF5, HBQ1, ABHD6, CEBPA, OTOL1, TUBB2B, JAKMIP1, KANSL2, CNEP1R1, COX6A1, SYK, TOMM40, RAP1A, EIF3M, UBL4A, ATP6AP1L, EXOSC10, ARRB1, UQCRB, CDK4, MED30,
TADA2B, COL4A3, SGIP1, TIMM10B, APOBEC3G, IFT56, ITGA4, AXIN2, PIGH, ONECUT3, CPSF1, RUSC1, KAT6B, GRIA4, SMARCAL1, MARCO, PINK1, CDK9, TSLIG2, PSMD10, TAF9, ASB2, DOCK7, MLH1, CTHRC1,
CNOT4, CDK8, ULK3, WWTR1, TXNL1, RASSF1, PPP4R2, LAMA4, SMC3, MLXIPL, EIF3F, PSMC4, METTL14, KRTAP6-1, TRPV3, MED12L, KRTAP25-1, PHC1, NSMCE4A, H2AC1, EMD, SNRPD3, AZGP1, OBSL1, CAPRIN2,
P2RX7, CNOT6, TRAT1, HBE1, NARF, GEM, XRCC5, KCNIP1, RAMP3, PIGR, POLR2E, LAMTOR3, AFAP1L1, KCNG2, HDAC11, NASP, EIF4E2, CTNNB1, CARD8, SCN3B, TRAF6, WASHC3, ITGB6, DNA2, INO80E,
MAX, CASC3, NIPBL, SLC8A3, PSMA8, ZNF335, KRT6B, SMC6, ZNF350, PSMC6, NDUFC1, NUP58, LHX3, CDK5, ZFP42, CBX5, CHMP4B, UBE2V2, NDUFA2, EIF5AL1, PARD3, COL9A1, NELFCD, WDR33, SCN9A,
WDR35, BCAS2, H2AC25, PDLIM1, HDAC1, SKP2, PLXNB1, MYO18B, NEK2, KIF4B, IFT122, TAF12, REL, LAMC2, CBX6, NUDC, PFKFB1, ELOC, GET4, HDAC3, SNAP29, HIPK2, KCTD13, TCHP, EPB41,
RET, FLT1, TRRAP, SHROOM4, PSMD6, FLT3, ATP5MC2, NEK7, AGFG1, NSMCE2, FBXO11, ABCG5, FBXL7, RNMT, PPP2R2A, ATP5MG, MAP9, NFYA, UBE2D1, KIDINS220, DTNBP1, MYO9B, TAF2, YY1, XPC,
PMS1, KCNQ2, CLIC5, RIPK3, KIF3A, RFC1, SCN8A, CAV1, NFKBIA, PSMD5, LUM, SPOUT1, EPS15, PIK3CD, ACTR3C, VAMP7, ERCC2, EIF4A3, TRPC1, NEFM, SUB1, GJB2, PSMD1, SNX2, GTF2H1,
GPR84, UBR2, RABGGTB, BRD1, CRCP, KDM5A, CENPO, ATP5PD, EXOC1, MRGBP, TOMM6, VPS39, SCN3A, IL23A, NEFL, GPS2, REEP2, NCF2, SHC1, MMS22L, ELP1, CAB39, EIF5A, FGL2, KCNMB1,
ATP6V1F, MYH15, AP3B2, MZT2B, SEM1, CLCC1, ING4, INCENP, RELA, KRTAP9-8, UNC119, HMGB1, KATNB1, STX17, MT-ND3, MT-ND2, SLC51A, BAX, KRIT1, SKIC3, SCFD1, MSX2, PELP1, SDCBP, TSLIG3A,
KCNV1, PHC2, TPGS1, ATP1A1, PYDC1, CBL, PEA15, COL6A5, MYO19, FBXO8, ZFHX3, MYF6, SERP1, CLOCK, DROSHA, ANXA2, COPZ1, KCNA6, CYBA, MSR1, SCN4A, PRKAR1B, MICAL1, DIS3L2, ERCC4,
UTP18, POU2F3, CHRNG, MAGOH, PYURF, SPAST, TCF4, TAS1R2, KIF2A, ADRB3, TRIL, E2F3, GNG8, UBAP1, SYT1, AP2B1, SKA3, EPAS1, RPN2, PCF11, KRT222, SCML2, SMURF2, KRT71, AP4M1,
KRT31, IFT20, GEMIN7, THOC7, PKNOX1, RBL1, DHX9, MTUS1, UPF3A, EXOC3, VDAC3, MED6, TAF3, PSMB4, ALX4, SGF29, MAPK1, CHRNA5, SLC38A9, SPOPL, NDUFB6, NBN, EIF4G3, CENPC, PAFAH1B1,
CAPN6, HOXD12, GNAI2, MBD2, CCNY, KIF18A, TUBE1, AKAP4, HSPA1L, NUP214, GOSR2, IGBP1, KCNS2, COG6, SMAD1, RRAGD, EXOSC1, NUP88, RSF1, CUL7, NOS1, COPS7B, VIPAS39, NCOA6, CACNB2,
NEK10, SP3, UGT1A1, COL10A1, DCAF16, RGS4, EIF4B, PRKCZ, GSK3B, BIRC2, KRTAP4-12, PRKACA, EIF2S1, DRC4, REEP4, NHLH2, AGO2, LIMS1, JAZF1, H2BW2, SOX17, NPAS4, FKBP4, SNX31, KCNIP2,
SOX2, HLA-DRB4, HLA-DPB1, JUNB, CLASP1, BLOC1S2, CEP57L1, DNAH9, TUBB4A, ATP6V1B2, PIGK, YKT6, BAG6, RRAGB, VAMP5, DR1, KRTAP5-5, GJA9, LYN, ANAPC13, ACVR1C, KCNK6, FBXL12, TNNT1, FBXO21,
DTHD1, ITGB5, GRIN2D, CHMP1A, LAMTOR1, KRT35, CYP2A6, BLOC1S1, FBXL15, AMOTL1, BCR, DCUN1D1, ORC4, CIMAP1D, RFC5, CASP1, KRTAP20-3, NTRK1, PEX14, CACNB4, KRT81, CD3D, HOXB13, FCER1G, GJA1,
NDUFC2, COL20A1, AMFR, EIF4G1, TAPBP, PPP1R15A, TUBA1A, HLA-DQB2, E2F5, FBXW8, PFDN6, NSMCE3, KPNA3, PIK3CG, PHKA2, MCM3AP, GTF3C6, SFTPA2, ITGA5, TRAF7, WDR77, HLA-DRA, TUBG2, ATP1A2, MAP7D2,
RPRD1A, RARS1, VPS4A, JUND, DYNC1I1, BBS5, CUL4B, AIF1, TNFAIP2, TPPP3, KRTAP9-9, SYNRG, MSL3, MYBL2, RMDN2, DCAF1, CCNF, HADHA, SNAI3, KIF26A, PEX2, NDUFB9, GJB5, KCND2, KRTAP15-1,
HSPA8, ACVR2B, EP400, KCNJ3, GAPDH, UBE3C, STX2, DIS3L, TRAF2, UTP6, BCKDK, MAP7, MYH4, TTLL1, NOTCH1, PIK3R3, WDR5, PAX2, PDE3B, CACNB1, APC, SMARCC1, ATP1A4, MED1, FANCA,
INTS9, CSDE1, KRT15, MAPK8IP2, SH3GL1, KRTAP13-1, CPAP, PCGF5, MSH6, CCNB1, COL18A1, TLE6, AP1G2, ANG, ZNF207, TUBA1B, EXOSC9, HPS5, PPP4R3A, IQGAP2, TRIM32, EXOSC3, HAUS7, TFPT, FOXP3,
NINL, UQCRC1, KCNC3, INTS5, PDE4B, POLR3C, GLRA3, USP28, IFT81, MORF4L1, DMAP1, KRTAP10-3, KIF5C, KAT2A, TEKT3, MAP4, TNNC1, RNF40, RANBP17, MR1, C1QL3, MSL1, RNF31, TAP1, HPS4,
VPS37C, CARD10, RALB, MAP1LC3B2, ZPBP, CNTFR, GTF2F2, URI1, BOP1, UPF1, DLG2, BAZ2A, POU2F1, SOX14, BBIP1, SMARCC2, HDAC10, ECPAS, FBXO9, TRIM37, UBE2B, LEO1, PKD1L3, EXOC8, SLC25A6,
KRTAP5-10, FOXE3, CREB1, EIF3I, HAT1, TRAPPC10, MYO1C, PALS1, NAV1, CNOT12, GCSH, TCF3, STX5, UBE2I, MT-CO2, MYBPC3, LEF1, SNRPD2, KNTC1, TENT2, TOP1, ENO2, CHAF1B, HP1BP3, DACH1,
IFT172, IFT46, KRTAP27-1, SAP130, COPG2, KRTAP10-8, GOPC, CLCF1, NAA11, EPN2, TM7SF2, LPIN1, WDR47, UBQLN1, ADRB2, UBE2E1, KCNJ8, PUF60, H2BC11, GRB2, CPSF3, IMMP2L, YBX1, CDCA8, ITPR2,
HSPA6, PDHB, CRB3, COL3A1, MITF, RP9, REV3L, MOCS2, MT-ND1, GPD1, THRAP3, PRKAB2, ABCG8, FERMT2, KAT7, CARD11, CDK5RAP3, SYBU, KIF2B, ADAM8, GRIA2, MACROH2A2, NAA38, VBP1, GSC,
SRPRA, EXOC7, MAD1L1, MCRS1, TPM1, GLRA1, MED4, ITGA1, PVALB, KIF27, XRCC6, ATP6V1E2, IFT140, ATP6V1G3, ANKFY1, EMC9, NCBP1, LDLRAP1, KCNA1, CSF2RB, PRMT2, NUFIP1, IRF4, DYNLL1, MTREX,
GTSE1, REC8, GNAL, NUMA1, IGF2R, UBE2U, CD19, ANAPC15, ZNHIT1, HSPH1, COL26A1, MAML1, ARID1B, SHISA6, BCL3, IMP3, IL6R, NIN, H1-1, ACLY, GRIK4, ARNT2, GAS2L3, FBXL2, SOX9,
PPP4C, C1QL2, FBXL3, KRTAP10-6, KRTAP9-3, C1QL4, MTBP, WASHC2A, SLC51B, YWHAE, XPOT, BBS1, TTC21B, GEMIN6, IGFBP3, KCNT1, APPL1, LRRTM4, DIS3, KRT7, THOC3, KRTAP12-2, DOC2B, INTS12, PTPN6,
KRT12, CNGB3, MYH7B, CETN2, BSX, SGO2, NUP133, H2AB1, MREG, MYOM2, CD4, ANAPC7, SPAG17, TEK, TIMM8B, BRCA2, GATAD2B, EIF3G, KIF1A, KRTAP4-8, ZNF768, CUL4A, ENKD1, TNXB, RANBP10,
SNAPIN, INO80C, VPS11, EPS8L1, PTPRA, TRAPPC8, RAD21, ABCA2, KCNE2, ATP6V0A1, ATG14, DDX19B, KLHL8, TWIST2, KCNQ3, STT3A, EPRS1, LIFR, NDUFA3, NCAPG, ATF7IP, DNAH5, PKD1, WDR19, RADIL,
GRM1, XIAP, S100A1, EXOSC5, NUDCD2, ITGB8, GRIN2A, ACTL6A, GCLC, SEPTIN2, GRIK3, CFAP20, COL6A3, POLR2H, DCXR, DNAH10, SYNE3, CXADR, SIAH1, EIF3B, EID3, NLRP5, ZC3H8, BICD1, SCYL1,
BAIAP2L2, ODF2, ERBB4, STX11, KRTAP13-2, ACTR5, RECQL5, EXOC3L1, CHUK, DLG1, VAMP4, KCNJ4, DYNLRB2, FBXO27, LMNB2, ZNF326, ATP2A1, SPCS3, UBE2A, PIK3R5, KRTAP9-1, TOX4, COPE, KRT27, CAPG,
SNX27, TIMM50, KLC1, CFDP1, ATP4B, YAP1, GPRC5C, KRT1, SPOP, DAB2IP, KRT20, ARL8B, PSMB7, MAP1LC3A, DBT, CDK7, KRTAP5-8, HADHB, RNASEH2A, KIF6, KRTAP9-7, KIF12, COX15, USH2A, SUGT1,
GLDN, KRTAP9-6, ANAPC11, HSPA5, CDK2, KCNE1, TSEN2, FBXO24, ARHGEF2, EIF4A2, EMC7, PBXIP1, PPP2R3A, NDUFB11, BRF1, KRTAP23-1, EEF1D, VPS29, PAAF1, TMED10, PPP2R2C, RELB, NCOR1, INTS2, CLCNKA,
TUBA3E, BABAM1, GABRP, ITGA10, ELL, DTNA, NUAK1, MTA2, FLNA, LRP2, FYN, KRT39, KCNJ6, MTOR, DNAI2, TUBB8, EXOSC6, KRTAP2-1, MYBBP1A, EXOC3L4, COLQ, ATG3, PHF21A, TDRD3, RANBP2,
SCN11A, NDUFS2, NLGN1, TOP1MT, MNS1, C8A, PRKAA2, MCL1, SDHD, GTF3C4, ELP5, AP2A2, EMC3, NUP50, TLR7, SERPINF2, GNAI3, IFT74, UBE4A, GTF2A1, TTYH1, POLR2D, PIK3R2, CEP89, SMARCE1,
COL28A1, HAUS5, TAF1L, CASP4, NUAK2, MT-ND4, HOXA9, RBBP4, BRMS1L, CANX, TPM3, BMAL2, KLHL2, BCKDHB, BNIP1, H3-5, PRM2, NCALD, NDUFA8, SHPRH, FGA, SS18, PEX19, ID2, VAMP3,
CYB5R3, AGL, IFFO2, AXIN1, PPP2R1A, HMGB2, DNAI1, XRCC4, TNK2, NACC2, KRTAP11-1, SGCZ, KRT77, WWP1, DCN, TRIAP1, SASH1, KMT2D, CLCN1, KRT33A, SARM1, TPPP, LEPR, FBXO17, H2AC6,
EPS8L2, HMGA2, SATB2, KIF3C, SPTBN5, PPM1E, PIK3R4, CENPH, TMEM67, UTP4, HINT1, DYNC1I2, CATSPERG, SLC1A4, COPS7A, PSMC2, NFKB2, CORO1B, FBXL19, PEX5L, MCU, KRTAP5-11, POLR2J, SOX5, WAPL,
DNAH14, CATSPERB, AURKA, TUBA4A, AKT1S1, H2AZ2, PHKB, NELFE, MAP3K5, MARK2, VDR, TEX10, SOX8, GPR160, KCNE3, POLR1H, ZFAND2A, RUVBL2, TOMM20L, HCN2, TESPA1, DYNLT1, TAF1, PYCARD, STX3,
IFT70B, GNB1, MYRIP, KLC3, MTA1, LTBP1, HAUS2, H2BC21, GOLGA3, NDUFA6, COL8A1, LIN7A, CHURC1-FNTB, MAP6D1, H2BC17, CHRNA4, NUTF2, TMEM115, PAGR1, TELO2, CHRNA6, DIABLO, AP1S1, KIF11, CCAR2,
INHBA, IFT25, DLGAP2, AKTIP, NCAPH, MLLT1, PIK3C2B, CLCNKB, TRIM63, ATP5PF, MYO1B, FAAP24, XPO7, SMAD6, UBE2L3, OR2A4, GUCY1A1, TBL1X, VTI1B, TNRC18, THOC5, MYBPC2, CDX2, CATSPERE, ACKR2,
APEX1, KIF22, IL23R, EXOSC4, DERL1, CNOT2, UBE2C, COL5A1, DCAF8, ESPN, FKBP15, MIER1, RRAGA, TFDP3, METTL3, H2BC12, KCNMA1, MAGEE1, RCSD1, KANSL1L, SS18L1, KRTAP1-5, OLFM3, LRRC49, CDK14,
PLXNA2, TFAP2D, ATP5F1B, SIPA1, SLC22A6, ARID1A, BHMT, KRTAP19-7, TOMM7, CIAO1, ZW10, GABRB3, IGFBP5, SYP, TTLL9, ZBTB16, ATRX, CARMIL1, PTPA, NPHS2, PTPN11, PLCG1, SUZ12, ERCC5, TBX2,
EXOC6, FLG, MYH6, CLMP, TCTN1, GEMIN8, MT-ND4L, CDC26, CD44, P4HA1, SALL2, UBE2S, SARNP, LAMTOR4, KCNH5, COL5A2, SNX1, CENPN, LRP8, NEXMIF, CENPI, RABGGTA, SCLT1, DNALI1, LAMA5,
CATSPERD, ANP32E, CREBBP, CABP1, SNAPC4, MSL2, COG7, H2AC21, RIOX2, LAS1L, CCT5, NUP160, SUPV3L1, EML3, BRCC3, LIN7B, GHR, MRE11, EIF2S2, CORO1A, FANCG, VPS41, KRTAP8-1, CCM2, KRT83,
CLIC6, ACTA1, ATP6V0E1, PPP2R5A, RFC4, UBE2D2, GJC2, SMC1B, SPC25, PINX1, CRB2, NUP35, BEX1, PNPT1, KRT6C, MYOD1, RFC2, KRTAP3-2, JPH2, BCL10, CLTA, UACA, IRS1, ARIH1, AKAP6,
MED17, RP1, PAWR, KRT26, MEFV, SMAD3, OTX2, NPPB, EDF1, VPS37D, APPBP2, RGS11, CSNK2A2, CATSPER1, KRTAP20-2, RAD23B, GTPBP1, RCOR1, USF1, PSMA5, KRT38, CAPZB, CDC6, NCR1, DNAH2,
GLE1, NFKB1, CHTOP, CEP162, STRN4, SVIP, SDHA, CD74, POLR1F, UQCRC2, TAF9B, OS9, EZH1, VDAC2, KRTAP10-7, POLD1, KIF13A, RASGRP3, CPS1, KRTAP29-1, HSPA2, GNG11, PSMB10, MYO3A, PIGY,
MYH11, PEX11B, ZAP70, CCND2, HELT, COX6A2, REPIN1, VPS28, WIPF1, RBPJ, IRAK1, NDUFS7, RAB3GAP2, GRIK2, SYNM, MYO6, PCGF2, KNDC1, CC2D2A, TMEM33, PURB, GABRR2, TSC1, LRWD1, GNA14,
HNRNPC, BIRC8, MYH13, IFT43, RNF8, UBR1, PSMD3, AP3M2, H1-3, RGPD8, PDK1, ANAPC1, GSN, GNAT3, HOXA10, AP5M1, TOB1, H2AJ, CSF1, NOX4, CLIC1, COG4, PSMB8, COL11A1, NECAP1,
FBXW5, ATP6V1H, MYH1, PKD2L1, FBXL4, TTR, RPH3A, PRKAR2A, LAMTOR2, LZTFL1, SPTLC2, ABCC9, VPS51, CFTR, HAUS8, KRT16, LMNA, NDUFV3, H2AC14, PDK2, HAND1, ABRAXAS1, ADRM1, KIF25, RABGAP1,
ACTB, EIF4G2, NELFA, MED15, KCNIP3, KLRD1, ZER1, TUBB, BCKDHA, KCNU1, RAPGEF4, DGCR8, SMC4, PKP2, VPS18, FBXL21P, RNF11, AFF1, DMD, ABHD12, KLRC1, IGHMBP2, EMID1, CEP170, KRTAP10-1
